Organism: Gallus gallus
Source: Gene Ontology annotations
Aspect: molecular function
Evidence codes: IEA electronic annotation

Genes annotated directly (1):
- PIGB (phosphatidylinositol glycan anchor biosynthesis class B): enables, IEA

GO term: dol-P-Man:Man(2)GlcN-acyl-PI alpha-1,2-mannosyltransferase activity
Catalysis of the transfer of an alpha-D-mannosyl residue from dolichol-P-mannose to Man(2)-GlcN-acyl-PI, forming an alpha-(1->2)-D-mannosyl-D-mannose linkage. This transfers the third mannose to the GPI precursor.
Identifier: GO:0120564
Synonyms: glycosylphosphatidylinositol-mannosyltransferase III activity; GPI-MT-III activity
Parent terms: is a alpha-1,2-mannosyltransferase activity; is a GPI mannosyltransferase activity
